Compound: U-73122
Species: Homo sapiens
Database: DSigDB
Evidence: PubChem bioassay activity

Targets (3):
- EHMT2 (euchromatic histone lysine methyltransferase 2): Potency 2.5119 uM
- CBX1 (chromobox 1): Potency 50.1187 uM
- ALDH1A1 (aldehyde dehydrogenase 1 family member A1): Potency 0.5012 uM; Potency 5.011 uM
